GO term: protein sequestering activity
Species: Dictyostelium discoideum
Database: Gene Ontology annotations
Description: Binding to a protein to prevent it from interacting with other partners or to inhibit its localization to the area of the cell or complex where it is active.
Identifier: GO:0140311
Parent terms: is a molecular sequestering activity
Aspect: molecular function
Evidence codes: IBA biological aspect of ancestor; ISS sequence or structural similarity

Genes annotated directly (4):
- DDB_G0287757 (hypothetical protein): enables, ISS
- limA (LIM-type zinc finger-containing protein): enables, IBA
- limB (LIM-type zinc finger-containing protein): enables, IBA
- paxB (hypothetical protein): enables, IBA
